Organism: Homo sapiens
Source: Enrichr library DisGeNET
Set type: genes associated with a disease
Resource: https://www.disgenet.org

Genes (21):
NDUFS2, RANBP2, NDUFS1, NDUFAF5, TMEM126B, NDUFS6, NDUFAF1, NUBPL, NDUFS4, NDUFAF4, NDUFV1, NDUFAF2, NDUFB3, NDUFS3, FOXRED1, NDUFB9, NDUFA11, NDUFV2, NDUFAF3, NDUFA1, TIMMDC1

Set: Acute necrotizing encephalopathy
